protein-glutamine gamma-glutamyltransferase activity (GO:0003810)
Mus musculus, miEAA, GO Annotations indirect mature

microRNAs (30):
mmu-miR-101c, mmu-miR-10a-5p, mmu-miR-10b-5p, mmu-miR-1195, mmu-miR-1199-5p, mmu-miR-155-5p, mmu-miR-1896, mmu-miR-1904, mmu-miR-1950, mmu-miR-290a-5p, mmu-miR-292a-5p, mmu-miR-298-5p, mmu-miR-3067-5p, mmu-miR-3089-5p, mmu-miR-3098-5p, mmu-miR-339-5p, mmu-miR-34a-5p, mmu-miR-34b-5p, mmu-miR-34c-5p, mmu-miR-363-5p, mmu-miR-376c-3p, mmu-miR-449a-5p, mmu-miR-449b, mmu-miR-449c-5p, mmu-miR-505-5p,
mmu-miR-5107-5p, mmu-miR-544-3p, mmu-miR-546, mmu-miR-706, mmu-miR-709
